microRNA set: NONHSAG026692
Species: Homo sapiens
Database: miEAA, NPInter precursor

microRNAs (1):
- hsa-mir-32
